GO term: head morphogenesis
Species: Rattus norvegicus
Database: Gene Ontology annotations
Description: The process in which the anatomical structures of the head are generated and organized. The head is the anterior-most division of the body.
Identifier: GO:0060323
Parent terms: is a anatomical structure morphogenesis; part of body morphogenesis; part of head development
Child terms with annotated genes: face morphogenesis (40)
Aspect: biological process
Evidence codes: IEA electronic annotation; ISO sequence orthology

Genes annotated directly (4):
- Ssbp3 (single stranded DNA binding protein 3): involved in, ISO
- Atp6ap2 (ATPase H+ transporting accessory protein 2): involved in, ISO
- Stra6 (signaling receptor and transporter of retinol STRA6): involved in, ISO
- Ankrd11 (ankyrin repeat domain 11): acts upstream of or within, ISO | involved in, IEA

Genes annotated directly: acts upstream of or within, ISO (6):
Dkk1, Vps13b, Wnt3, Braf, Flvcr1, Ihh

Further genes annotated to more specific terms (37):
- Arid5b (AT-rich interaction domain 5B)
- Asph (aspartate-beta-hydroxylase)
- Cdk2ap1 (cyclin-dependent kinase 2 associated protein 1)
- Col1a1 (collagen type I alpha 1 chain)
- Crebbp (CREB binding lysine acetyltransferase)
- Crispld1 (cysteine-rich secretory protein LCCL domain containing 1)
- Crispld2 (cysteine-rich secretory protein LCCL domain containing 2)
- Csrnp1 (cysteine and serine rich nuclear protein 1)
- Dlx5 (distal-less homeobox 5)
- Ep300 (EP300 lysine acetyltransferase)
- Kat6a (lysine acetyltransferase 6A)
- Lef1 (lymphoid enhancer binding factor 1)
- Lrp6 (LDL receptor related protein 6)
- Mmp2 (matrix metallopeptidase 2)
- Msx1 (msh homeobox 1)
- Nipbl (NIPBL, cohesin loading factor)
- Nog (noggin)
- Pax9 (paired box 9)
- Pdgfra (platelet derived growth factor receptor alpha)
- Plekha1 (pleckstrin homology domain containing A1)
- Prickle1 (prickle planar cell polarity protein 1)
- Ptpn11 (protein tyrosine phosphatase, non-receptor type 11)
- Rab3gap1 (RAB3 GTPase activating protein catalytic subunit 1)
- Rras (RAS related)
- Schip1 (schwannomin interacting protein 1)
- Scx (scleraxis bHLH transcription factor)
- Sgpl1 (sphingosine-1-phosphate lyase 1)
- Ski (Ski proto-oncogene)
- Tbx1 (T-box transcription factor 1)
- Tcf7l2 (transcription factor 7 like 2)
- Tfap2a (transcription factor AP-2 alpha)
- Tgfb1 (transforming growth factor, beta 1)
- Tgfb2 (transforming growth factor, beta 2)
- Tgfb3 (transforming growth factor, beta 3)
- Tiparp (TCDD-inducible poly(ADP-ribose) polymerase)
- Twist2 (twist family bHLH transcription factor 2)
- Zfp950l8 (zinc finger protein 950 like 8)
